Organism: Sus scrofa
Source: Gene Ontology annotations
Aspect: biological process
Evidence codes: IBA biological aspect of ancestor; IEA electronic annotation

Genes annotated directly (2):
- CASP8AP2 (caspase 8 associated protein 2): involved in, IBA
- FAS (Fas cell surface death receptor): involved in, IEA

GO term: Fas signaling pathway
The series of molecular signals initiated by the binding of a ligand to a Fas receptor on the surface of the cell, and ending with the regulation of a downstream cellular process, e.g. transcription. Fas is a death domain-containing member of the tumor necrosis factor receptor (TNFR) superfamily.
Identifier: GO:0036337
Synonyms: Apo-1 signaling pathway; CD95 signaling pathway; Fas receptor signaling pathway; FasR signaling pathway
Parent terms: is a cell surface receptor signaling pathway
